TM7SF2 (Homo sapiens): relations recorded in curated interaction databases

TM7SF2 interacts with CFTR (IntAct) [PMID 26618866]; CHRM4 (IntAct/BioGRID) [PMID 28298427]; CYSRT1 (IntAct/BioGRID) [PMID 32296183]; DISC1 (IntAct/BioGRID) [PMID 29961565]; EED (BioGRID) [PMID 24457600]; HNRNPH1 (BioGRID) [PMID 26760575]; LCE2C (IntAct/BioGRID) [PMID 32296183]; MAX (BIND) [PMID 12808131]; NMRAL1 (BioGRID) [PMID 31796584]; PLD3 (BioGRID) [PMID 35007762]; PRC1 (BioGRID) [PMID 31586073]; PXN (BIND) [PMID 15163412]; RAP2A (IntAct/BioGRID) [PMID 18230642, 18624398]; SUZ12 (BioGRID) [PMID 24457600]; TSPAN15 (BioGRID) [PMID 33961781].